pre-mRNA cleavage required for polyadenylation (GO:0098789)
Mus musculus, miEAA, GO Annotations indirect mature

microRNAs (1):
- mmu-miR-26a-5p
